microRNA set: RAPGEF4-AS1
Species: Homo sapiens
Database: miEAA, NPInter mature

microRNAs (4):
- hsa-miR-485-3p
- hsa-miR-486-3p
- hsa-miR-490-3p
- hsa-miR-6884-5p
